Organism: Mus musculus
Source: miEAA, GO Annotations indirect mature

microRNAs (11):
- mmu-miR-3105-5p
- mmu-miR-329-5p
- mmu-miR-3572-3p
- mmu-miR-466f-3p
- mmu-miR-466q
- mmu-miR-467f
- mmu-miR-669c-3p
- mmu-miR-684
- mmu-miR-7013-3p
- mmu-miR-7214-5p
- mmu-miR-7234-5p

microRNA set: negative regulation of extracellular matrix disassembly (GO:0010716)
